Compound: Altenusin
Species: Homo sapiens
Database: DSigDB
Evidence: ChEMBL activity

Targets (7):
- BAZ2B (bromodomain adjacent to zinc finger domain 2B): Potency 56234.1 nM
- EHMT2 (euchromatic histone lysine methyltransferase 2): Potency 354.8 nM
- KDM4A (lysine demethylase 4A): Potency 12589.3 nM
- KDM4E (lysine demethylase 4E): Potency 14125.4 nM
- MAPT (microtubule associated protein tau): Potency 25118.9 nM
- MCL1 (MCL1 apoptosis regulator, BCL2 family member): IC50 4147.65 nM
- POLB (DNA polymerase beta): Potency 19952.6 nM
